Cation Binding (GO:0043169)
Homo sapiens, Enrichr library GO Molecular Function 2026

Set type: genes annotated to a Gene Ontology molecular function
Resource: http://www.geneontology.org/

Genes (95):
ABCA1, ACHE, ACSS2, ACVR1C, AK8, ANXA13, APEX1, APOA2, APOA4, APOA5, APOC1, APRT, CETP, CFAP45, CHMP2A, CHMP3, CHRM3, CHRNA1, CHRNA3, CHRNA4, CHRNA7, CHRNB1, CHRNB2, CISD3, CPS1,
CPSF3, CRP, CSGALNACT1, DPM1, ESYT1, ESYT2, ESYT3, F9, FBP1, GLDC, GPR119, HMGCL, HMGCLL1, HRG, HSPE1, IGFBP3, JCHAIN, LMAN1, MBLAC1, MPPED2, MT1A, MT1B, MT1E, MT1F, MT1G,
MT1H, MT1HL1, MT1M, MT1X, MT2A, MT3, MT4, NF1, NOAZFP, PAPOLG, PARN, PCTP, PCYT1A, PCYT1B, PIR, PITPNA, PITPNB, PITPNM1, PITPNM2, PLOD3, PLTP, POSTN, PRKAG1, PRKAG2, PRKAG3,
PYGL, RAG1, RASGRP1, RPE, RPE65, RPEL1, RTN4, SAT1, SATL1, SCARB2, SERPINA5, SESTD1, SLC39A4, SNN, STARD10, TESMIN, TREX1, TRIM27, VDAC1, VDAC2
